Gene list: MDAMB436
Species: Homo sapiens
Database: Harmonizome dataset CCLE Cell Line Gene Mutation Profiles
Set type: cell line
Association: gene-cell line associations by mutation of gene in cell line
Measurement: gene mutation by hybrid capture sequencing

Genes (82):
- AKAP9 (A-kinase anchoring protein 9)
- AAK1 (AP2 associated kinase 1)
- EP300 (EP300 lysine acetyltransferase)
- FANCI (FA complementation group I)
- BIRC6 (baculoviral IAP repeat containing 6)
- GRIA3 (glutamate ionotropic receptor AMPA type subunit 3)
- NR1H2 (nuclear receptor subfamily 1 group H member 2)
- ALPK1 (alpha kinase 1)
- NCOA2 (nuclear receptor coactivator 2)
- EPHA6 (EPH receptor A6)
- PIK3C2B (phosphatidylinositol-4-phosphate 3-kinase catalytic subunit type 2 beta)
- SORL1 (sortilin related receptor 1)
- TBX22 (T-box transcription factor 22)
- RPS6KL1 (ribosomal protein S6 kinase like 1)
- EPHA5 (EPH receptor A5)
- ADAM17 (ADAM metallopeptidase domain 17)
- TEC (tec protein tyrosine kinase)
- ABL1 (ABL proto-oncogene 1, non-receptor tyrosine kinase)
- STAT6 (signal transducer and activator of transcription 6)
- MAP3K1 (mitogen-activated protein kinase kinase kinase 1)
- TYK2 (tyrosine kinase 2)
- MAP3K4 (mitogen-activated protein kinase kinase kinase 4)
- PAX3 (paired box 3)
- KDM6A (lysine demethylase 6A)
- MECOM (MDS1 and EVI1 complex locus)
- CLTCL1 (clathrin heavy chain like 1)
- ITPR2 (inositol 1,4,5-trisphosphate receptor type 2)
- COQ8A (coenzyme Q8A)
- ILK (integrin linked kinase)
- KMT2C (lysine methyltransferase 2C)
- MAML3 (mastermind like transcriptional coactivator 3)
- PTK2B (protein tyrosine kinase 2 beta)
- STK17A (serine/threonine kinase 17a)
- TPH1 (tryptophan hydroxylase 1)
- BTK (Bruton tyrosine kinase)
- COL14A1 (collagen type XIV alpha 1 chain)
- CDK11B (cyclin dependent kinase 11B)
- CSPG4 (chondroitin sulfate proteoglycan 4)
- PAX5 (paired box 5)
- FBN2 (fibrillin 2)
- NCAM1 (neural cell adhesion molecule 1)
- NPM1 (nucleophosmin 1)
- TTN (titin)
- TP63 (tumor protein p63)
- ASPH (aspartate beta-hydroxylase)
- NLRP10 (NLR family pyrin domain containing 10)
- CARD10 (caspase recruitment domain family member 10)
- MAPK4 (mitogen-activated protein kinase 4)
- ETV1 (ETS variant transcription factor 1)
- CACNB2 (calcium voltage-gated channel auxiliary subunit beta 2)
- NEK3 (NIMA related kinase 3)
- PRKDC (protein kinase, DNA-activated, catalytic subunit)
- FLT4 (fms related receptor tyrosine kinase 4)
- BCR (BCR activator of RhoGEF and GTPase)
- ERLIN2 (ER lipid raft associated 2)
- TLK1 (tousled like kinase 1)
- MAP3K14 (mitogen-activated protein kinase kinase kinase 14)
- NFIA (nuclear factor I A)
- CDKL3 (cyclin dependent kinase like 3)
- CEP43 (centrosomal protein 43)
- PIP5K1B (phosphatidylinositol-4-phosphate 5-kinase type 1 beta)
- VEGFC (vascular endothelial growth factor C)
- HSP90B1 (heat shock protein 90 beta family member 1)
- FASTK (Fas activated serine/threonine kinase)
- ALPK2 (alpha kinase 2)
- TMEM123 (transmembrane protein 123)
- ADAM32 (ADAM metallopeptidase domain 32)
- TRPS1 (transcriptional repressor GATA binding 1)
- ADAM28 (ADAM metallopeptidase domain 28)
- SSX1 (SSX family member 1)
- SULF1 (sulfatase 1)
- CNTRL (centriolin)
- MAST1 (microtubule associated serine/threonine kinase 1)
- PCM1 (pericentriolar material 1)
- NPR1 (natriuretic peptide receptor 1)
- FLNA (filamin A)
- BRCA1 (BRCA1 DNA repair associated)
- EPHA3 (EPH receptor A3)
- RECQL4 (RecQ like helicase 4)
- MLLT3 (MLLT3 super elongation complex subunit)
- GUCY2C (guanylate cyclase 2C)
- AKAP12 (A-kinase anchoring protein 12)
